Organism: Homo sapiens
Source: DSigDB
Evidence: text mining of abstracts

Genes named with it (6):
- ALB (albumin): PMID 23312473, 20865474, 20872990, 22364491, 22243423
- AMBP (alpha-1-microglobulin/bikunin precursor): PMID 20853674, 21706226, 23555983, 23166796, 23897522, 23725955
- BBS9 (Bardet-Biedl syndrome 9): PMID 23899303, 23667985, 22939206, 23618144, 22532350, 24061442
- KSR1 (kinase suppressor of ras 1): PMID 21902058, 21602347, 20435730, 20041955, 22380453, 24062483
- SLC9A6 (solute carrier family 9 member A6): PMID 20598399, 22703706, 23602443, 23892000, 24487189
- SUMF2 (sulfatase modifying factor 2): PMID 24002218, 25028972, 20075111, 20639314, 21217127, 23285775

Compound: norfloxacin
